# clathrin vesicle coat

Organism: Homo sapiens
Source: Gene Ontology annotations
Aspect: cellular component
Evidence codes: IBA biological aspect of ancestor; IEA electronic annotation; ISS sequence or structural similarity

A clathrin coat found on a vesicle.

Genes annotated directly (2):
- NECAP1 (NECAP endocytosis associated 1): part of, IBA; IEA
- NECAP2 (NECAP endocytosis associated 2): part of, ISS; IBA; IEA

Genes annotated directly: part of, IBA (8):
- EPN2 (epsin 2)
- CLTA (clathrin light chain A)
- CLINT1 (clathrin interactor 1)
- ENTHD1 (ENTH domain containing 1)
- EPN1 (epsin 1)
- MYCBPAP (MYCBP associated protein)
- EPN3 (epsin 3)
- CLTB (clathrin light chain B)

Further genes annotated to more specific terms (26):
- AP2S1 (adaptor related protein complex 2 subunit sigma 1)
- AFTPH (aftiphilin)
- SGIP1 (SH3GL interacting endocytic adaptor 1)
- AP1G1 (adaptor related protein complex 1 subunit gamma 1)
- AP1M2 (adaptor related protein complex 1 subunit mu 2)
- AP1B1 (adaptor related protein complex 1 subunit beta 1)
- AP1S2 (adaptor related protein complex 1 subunit sigma 2)
- CLTC (clathrin heavy chain)
- AP1G2 (adaptor related protein complex 1 subunit gamma 2)
- CLTCL1 (clathrin heavy chain like 1)
- STON1 (stonin 1)
- BTBD8 (BTB domain containing 8)
- CLBA1 (clathrin binding box of aftiphilin containing 1)
- AP2A1 (adaptor related protein complex 2 subunit alpha 1)
- AP1S1 (adaptor related protein complex 1 subunit sigma 1)
- AP2B1 (adaptor related protein complex 2 subunit beta 1)
- AP1S3 (adaptor related protein complex 1 subunit sigma 3)
- AP2M1 (adaptor related protein complex 2 subunit mu 1)
- STON2 (stonin 2)
- AP1M1 (adaptor related protein complex 1 subunit mu 1)
- SLC18A3 (solute carrier family 18 member A3)
- NCALD (neurocalcin delta)
- TBC1D5 (TBC1 domain family member 5)
- SYNRG (synergin gamma)
- EPS15 (epidermal growth factor receptor pathway substrate 15)
- AP2A2 (adaptor related protein complex 2 subunit alpha 2)

Identifier: GO:0030125
Parent terms: is a clathrin coat; is a vesicle coat; part of clathrin-coated vesicle membrane
Child terms with annotated genes: clathrin coat of endocytic vesicle (12); clathrin coat of trans-Golgi network vesicle (19)
